Transcription factor: Foxl2 (forkhead box L2)
Species: Mus musculus
Database: TransmiR v3, ChIP-seq

Level 1: binding at a predicted promoter (85):
- mmu-let-7c-1
- mmu-mir-101a
- mmu-mir-101c
- mmu-mir-106b
- mmu-mir-12190
- mmu-mir-12191
- mmu-mir-12193
- mmu-mir-12194
- mmu-mir-12196
- mmu-mir-12197
- mmu-mir-12201
- mmu-mir-12206
- mmu-mir-124-2
- mmu-mir-125b-1
- mmu-mir-128-1
- mmu-mir-130c
- mmu-mir-138-2
- mmu-mir-146b
- mmu-mir-17
- mmu-mir-18a
- mmu-mir-1900
- mmu-mir-1902
- mmu-mir-1934
- mmu-mir-1970b
- mmu-mir-1970c
- mmu-mir-1981
- mmu-mir-19a
- mmu-mir-19b-1
- mmu-mir-20a
- mmu-mir-216a
- mmu-mir-216c
- mmu-mir-217
- mmu-mir-25
- mmu-mir-26b
- mmu-mir-3057
- mmu-mir-3102
- mmu-mir-340
- mmu-mir-3473c
- mmu-mir-3966
- mmu-mir-455
- mmu-mir-484
- mmu-mir-5103
- mmu-mir-5106
- mmu-mir-5110
- mmu-mir-5135
- mmu-mir-5615-1
- mmu-mir-5615-2
- mmu-mir-5620
- mmu-mir-5623
- mmu-mir-5627
- mmu-mir-6236
- mmu-mir-6338
- mmu-mir-6364
- mmu-mir-6376
- mmu-mir-6409
- mmu-mir-6415
- mmu-mir-6546
- mmu-mir-688
- mmu-mir-6906
- mmu-mir-6939
- mmu-mir-6947
- mmu-mir-6962
- mmu-mir-7012
- mmu-mir-7016
- mmu-mir-7022
- mmu-mir-7053
- mmu-mir-7054
- mmu-mir-7057
- mmu-mir-7060
- mmu-mir-7062
- mmu-mir-7088
- mmu-mir-7212
- mmu-mir-7225
- mmu-mir-759
- mmu-mir-761
- mmu-mir-7655
- mmu-mir-7671
- mmu-mir-7673
- mmu-mir-7685
- mmu-mir-8112
- mmu-mir-8114
- mmu-mir-9-3
- mmu-mir-92a-1
- mmu-mir-93
- mmu-mir-99a

Level 2: binding at a promoter supported by high-throughput data (92):
- mmu-let-7a-1
- mmu-let-7a-2
- mmu-let-7d
- mmu-let-7f-1
- mmu-mir-100
- mmu-mir-1192
- mmu-mir-15b
- mmu-mir-16-2
- mmu-mir-186
- mmu-mir-1893
- mmu-mir-1907
- mmu-mir-1950
- mmu-mir-1957a
- mmu-mir-1962
- mmu-mir-219b
- mmu-mir-26a-2
- mmu-mir-28a
- mmu-mir-29b-2
- mmu-mir-29c
- mmu-mir-301a
- mmu-mir-3060
- mmu-mir-3064
- mmu-mir-3084-2
- mmu-mir-3091
- mmu-mir-3094
- mmu-mir-3098
- mmu-mir-30a
- mmu-mir-30c-1
- mmu-mir-30c-2
- mmu-mir-30e
- mmu-mir-339
- mmu-mir-3473g
- mmu-mir-3569
- mmu-mir-5113
- mmu-mir-5122
- mmu-mir-5125
- mmu-mir-546
- mmu-mir-5619
- mmu-mir-5621
- mmu-mir-5625
- mmu-mir-615
- mmu-mir-6359
- mmu-mir-6418
- mmu-mir-6541
- mmu-mir-664
- mmu-mir-686
- mmu-mir-687
- mmu-mir-6899
- mmu-mir-6900
- mmu-mir-6905
- mmu-mir-6920
- mmu-mir-6932
- mmu-mir-694
- mmu-mir-6943
- mmu-mir-6946
- mmu-mir-6958
- mmu-mir-6966
- mmu-mir-6967-2
- mmu-mir-6976
- mmu-mir-6984
- mmu-mir-6986
- mmu-mir-6987
- mmu-mir-6992
- mmu-mir-7013
- mmu-mir-7017
- mmu-mir-7019
- mmu-mir-7024
- mmu-mir-7025
- mmu-mir-7026
- mmu-mir-7027
- mmu-mir-7036a
- mmu-mir-7037
- mmu-mir-7049
- mmu-mir-7051
- mmu-mir-7052
- mmu-mir-7059
- mmu-mir-707
- mmu-mir-7087
- mmu-mir-709
- mmu-mir-7231
- mmu-mir-7236
- mmu-mir-7578
- mmu-mir-7651
- mmu-mir-7661
- mmu-mir-7663
- mmu-mir-7669
- mmu-mir-7670
- mmu-mir-7672
- mmu-mir-7674
- mmu-mir-8092
- mmu-mir-8098
- mmu-mir-8101
